Organism: Homo sapiens
Source: miEAA, miRTarBase mature

microRNAs (7):
hsa-let-7b-5p, hsa-miR-122-5p, hsa-miR-411-5p, hsa-miR-4694-3p, hsa-miR-5093, hsa-miR-6505-5p, hsa-miR-873-5p

microRNA set: WASF1
